facial nucleus development (GO:0021754)
Mus musculus, miEAA, GO Annotations indirect mature

microRNAs (14):
- mmu-miR-129-5p
- mmu-miR-17-5p
- mmu-miR-19b-3p
- mmu-miR-1b-5p
- mmu-miR-26a-5p
- mmu-miR-301b-3p
- mmu-miR-377-3p
- mmu-miR-425-5p
- mmu-miR-451a
- mmu-miR-466f-3p
- mmu-miR-466m-3p
- mmu-miR-466o-3p
- mmu-miR-547-3p
- mmu-miR-758-3p
